regulation of receptor-mediated endocytosis
Caenorhabditis elegans, Gene Ontology annotations

Any process that modulates the frequency, rate or extent of receptor mediated endocytosis, the uptake of external materials by cells, utilizing receptors to ensure specificity of transport.

Identifier: GO:0048259
Synonyms: regulation of receptor mediated endocytosis
Parent terms: is a regulation of endocytosis; is a regulation of vesicle-mediated transport
Regulates: regulates receptor-mediated endocytosis
Child terms with annotated genes: regulation of receptor internalization (1); positive regulation of receptor-mediated endocytosis (11); regulation of clathrin-dependent endocytosis (12)
Aspect: biological process
Evidence codes: IBA biological aspect of ancestor; IGI genetic interaction; IMP mutant phenotype

Genes annotated directly (4):
- C18F10.7 (ANK_REP_REGION domain-containing protein;Ankyrin repeat domain-containing protein): involved in, IBA
- cnt-2 (Arf-GAP with ANK repeat and PH domain-containing protein cnt-2): involved in, IGI with arf-1 PMID:21596567; IMP PMID:21596567
- arf-1 (ADP-ribosylation factor 1-like 2): involved in, IGI with cnt-2 PMID:21596567
- C15C8.4 (Alpha-2-macroglobulin RAP C-terminal domain-containing protein): involved in, IBA

Further genes annotated to more specific terms (14):
gakh-1 cdc-42 gex-3 chc-1 Y92H12A.2 rme-6 abi-1 toca-2 toca-1 wve-1 Y57G11C.22 gex-2 sel-5 wsp-1
